Organism: Homo sapiens
Source: GTRD 20.06
Method: at least one ChIP-seq meta-cluster of the factor in the promoter, -1000 to +100 bp from the transcription start site

Bound genes (74):
- ZNF555 (zinc finger protein 555)
- ENSG00000255568
- BACC1 (BPTF associated chromatin complex component 1)
- RPS19 (ribosomal protein S19)
- BCL7C (BAF chromatin remodeling complex subunit BCL7C)
- CATSPERD (catsper channel auxiliary subunit delta)
- PGAM5 (PGAM family member 5, mitochondrial serine/threonine protein phosphatase)
- DPY19L2P1 (DPY19L2 pseudogene 1)
- TMEM248 (transmembrane protein 248)
- TSHZ2 (teashirt zinc finger homeobox 2)
- ZNF571 (zinc finger protein 571)
- FCHSD2 (FCH and double SH3 domains 2)
- KLHDC9 (kelch domain containing 9)
- NAA60 (N-alpha-acetyltransferase 60, NatF catalytic subunit)
- CABIN1 (calcineurin binding protein 1)
- SMG7 (SMG7 nonsense mediated mRNA decay factor)
- VPS9D1 (VPS9 domain containing 1)
- AC010327.5
- OSTM1 (osteoclastogenesis associated transmembrane protein 1)
- BCL7A (BAF chromatin remodeling complex subunit BCL7A)
- JAK2 (Janus kinase 2)
- MAST1 (microtubule associated serine/threonine kinase 1)
- SOX8 (SRY-box transcription factor 8)
- KXD1 (KxDL motif containing 1)
- ZNF540 (zinc finger protein 540)
- TMEM121B (transmembrane protein 121B)
- COMTD1 (catechol-O-methyltransferase domain containing 1)
- GOLGA7 (golgin A7)
- CBX4 (chromobox 4)
- TCF4 (transcription factor 4)
- TDRD7 (tudor domain containing 7)
- RNF220 (ring finger protein 220)
- SLC9D1 (solute carrier family 9 member D1)
- DRG2 (developmentally regulated GTP binding protein 2)
- GPR158 (G protein-coupled receptor 158)
- LONP1 (lon peptidase 1, mitochondrial)
- APOM (apolipoprotein M)
- SNX8 (sorting nexin 8)
- PIEZO1 (piezo type mechanosensitive ion channel component 1 (Er blood group))
- ZNF10 (zinc finger protein 10)
- AC022146.2
- BAG6 (BAG cochaperone 6)
- PPFIA3 (PPFI scaffold protein A3)
- APBB3 (amyloid beta precursor protein binding family B member 3)
- BRWD1 (bromodomain and WD repeat domain containing 1)
- DDX11L10 (DEAD/H-box helicase 11 like 10 (pseudogene))
- SEC31A (SEC31 homolog A, COPII component)
- RIMKLB (ribosomal modification protein rimK like family member B)
- XKR8 (XK related 8)
- ENSG00000263212
- LINC01664 (long independently transcribed non-coding RNA 1664)
- ENSG00000256825
- ZNF276 (zinc finger protein 276)
- CEROX1 (cytoplasmic endogenous regulator of oxidative phosphorylation 1)
- AC008738.1
- ESYT2 (extended synaptotagmin 2)
- LRP3 (LDL receptor related protein 3)
- TXLNA (taxilin alpha)
- CASC3 (CASC3 exon junction complex subunit)
- C19orf73 (chromosome 19 open reading frame 73)
- SLC35A4 (solute carrier family 35 member A4)
- DCUN1D2 (defective in cullin neddylation 1 domain containing 2)
- ZNF790 (zinc finger protein 790)
- LMF1 (lipase maturation factor 1)
- EBF4 (EBF transcription factor 4)
- KMT5B (lysine methyltransferase 5B)
- ENSG00000225760
- RING1 (ring finger protein 1)
- NUSAP1 (nucleolar and spindle associated protein 1)
- GBA1 (glucosylceramidase beta 1)
- LINC02716 (long independently transcribed non-coding RNA 2716)
- STAT6 (signal transducer and activator of transcription 6)
- THAP9-AS1 (THAP9 antisense RNA 1)
- SMG7-AS1 (SMG7 antisense RNA 1)

Factor: ZNF785 (zinc finger protein 785)
